# negative regulation of transmembrane receptor protein serine/threonine kinase signaling pathway

Organism: Homo sapiens
Source: Harmonizome dataset GO Biological Process Annotations 2015
Set type: biological process

Any process that decreases the rate, frequency, or extent of the series of molecular signals generated as a consequence of a transmembrane receptor serine/threonine kinase binding to its physiological ligand. (Gene Ontology, GO_0090101)

Genes (106):
SFRP1, SFRP2, ASPN, PPP1CA, FST, PBLD, FBN2, HIPK2, SKI, USP15, CAV2, CD109, NANOG, RPS27A, DAND5, SMAD7, CHST11, ADAM17, CIDEA, VASN, ONECUT2, TGFB1I1, PRDM16, ABL1, UBB,
TGFBR3, STUB1, PMEPA1, PIN1, NOG, SKOR2, STRAP, TGFBR1, TMPRSS6, SPART, SOST, SMAD3, GREM2, PDPK1, BCL9L, FAM89B, HSPA5, SKOR1, SNX25, HTRA4, PPM1A, SKIL, WNT5A, CHRD, LTBP1,
EID2, PPP1CC, WNT1, SYNJ2BP, SMURF1, BAMBI, GDF3, TCF7L2, SMAD6, FZD1, FSTL3, SOSTDC1, TWSG1, SIRT1, DACT2, ACVR1, GREM1, VWC2L, SNX6, ADAMTSL2, LDLRAD4, GLG1, MTMR4, TGFB1, TOB1,
XPO1, CRIPTO, PPP1R15A, UCHL5, NKX2-1, SMAD2, LEMD3, MAGI2, TRIM33, TBX20, CHRDL2, CER1, DKK1, SMURF2, HTRA1, VWC2, TP53, PPP1CB, PEG10, NEDD4L, FBN1, ZFYVE9, UBA52, TGFB3, CHRDL1,
ONECUT1, BMPER, HTRA3, UBC, TGFBR2, NOTCH1

Link: http://amigo.geneontology.org/amigo/term/GO:0090101
